Organism: Mus musculus
Source: Mouse Genome Informatics, Mammalian Phenotype annotations of single-gene genotypes

Genes whose perturbation gives this phenotype (42):
- Bcan (brevican): Bcan<em1(IMPC)H>/Bcan<em1(IMPC)H>
- Cacna1d (calcium channel, voltage-dependent, L type, alpha 1D subunit): Cacna1d<tm1Jst>/Cacna1d<tm1Jst> PMID:10929716
- Cbl (Cbl proto-oncogene): Cbl<tm1b(EUCOMM)Hmgu>/Cbl<+>
- Dennd5b (DENN domain containing 5B): Dennd5b<em1(IMPC)Tcp>/Dennd5b<em1(IMPC)Tcp>
- Dmpk (dystrophia myotonica-protein kinase): Dmpk<tm1Rdd>/Dmpk<+> PMID:10021468
- Egfr (epidermal growth factor receptor): Egfr<wa2>/Egfr<wa2> PMID:10700187
- Emd (emerin): Emd<tm1Ykh>/Emd<tm1Ykh> PMID:16507906; Emd<tm1Ykh>/Y PMID:16507906
- Eml4 (echinoderm microtubule associated protein like 4): Eml4<em1(IMPC)J>/Eml4<+>
- Epha3 (Eph receptor A3): Epha3<tm1Abn>/Epha3<tm1Abn> PMID:17046737
- Eral1 (Era like 12S mitochondrial rRNA chaperone 1): Eral1<em1(IMPC)Bay>/Eral1<+>
- Eya3 (EYA transcriptional coactivator and phosphatase 3): Eya3<Gt(W096D02)Wrst>/Eya3<Gt(W096D02)Wrst> PMID:19102749
- Gja1 (gap junction protein, alpha 1): Gja1<M1Jrt>/Gja1<+> PMID:16155213
- Gja5 (gap junction protein, alpha 5): Gja5<tm1Paul>/Gja5<tm1Paul> PMID:9501069
- Gsk3b (glycogen synthase kinase 3 beta): Gsk3b<tm1Dral>/Gsk3b<tm1Dral> PMID:27170944
- Gxylt1 (glucoside xylosyltransferase 1): Gxylt1<em1(IMPC)Bay>/Gxylt1<+>
- Hadhb (hydroxyacyl-CoA dehydrogenase trifunctional multienzyme complex subunit beta): Hadhb<m1Ytc>/Hadhb<m1Ytc> PMID:17116638
- Ighmbp2 (immunoglobulin mu DNA binding protein 2): Ighmbp2<nmd-2J>/Ighmbp2<nmd-2J> PMID:15069027
- Il2ra (interleukin 2 receptor, alpha chain): Il2ra<tm1b(EUCOMM)Wtsi>/Il2ra<tm1b(EUCOMM)Wtsi>
- Kcnq1 (potassium voltage-gated channel, subfamily Q, member 1): Kcnq1<tm1Kpfe>/Kcnq1<tm1Kpfe> PMID:11226272
- Lamp2 (lysosomal-associated membrane protein 2): Lamp2<tm1.2Ces>/Y PMID:34459252
- Lemd2 (LEM domain containing 2): Lemd2<em1Eno>/Lemd2<em1Eno> PMID:36377660
- Lmna (lamin A): Lmna<tm1Gbon>/Lmna<tm1Gbon> PMID:15548545; Lmna<tm3Stw>/Lmna<tm3Stw> PMID:15972724; Lmna<tm2.1Gbon>/Lmna<+> PMID:23575224
- Mir208a (microRNA 208a): Mir208a<tm1.1Dzw>/Mir208a<tm1.1Dzw> PMID:19726871
- Myo6 (myosin VI): Myo6<em1(IMPC)Tcp>/Myo6<em1(IMPC)Tcp>
- Nkx2-5 (NK2 homeobox 5): Nkx2-5<tm1Siz>/Nkx2-5<+> PMID:15085192; Nkx2-5<tm1Wehi>/Nkx2-5<+> PMID:11073884; Nkx2-5<tm1.1Burg>/Nkx2-5<+> PMID:28302382; 1 more
- Pigq (phosphatidylinositol glycan anchor biosynthesis, class Q): Pigq<tm2b(EUCOMM)Wtsi>/Pigq<+>
- Rab33b (RAB33B, member RAS oncogene family): Rab33b<em1(IMPC)J>/Rab33b<em1(IMPC)J>
- Rbm20 (RNA binding motif protein 20): Rbm20<em1Hide>/Rbm20<em1Hide> PMID:33110103
- Rgs2 (regulator of G-protein signaling 2): Rgs2<em1(IMPC)H>/Rgs2<+>
- Scn5a (sodium channel, voltage-gated, type V, alpha): Scn5a<tm1Agrc>/Scn5a<+> PMID:11972032; Scn5a<tm1Agrc>/Scn5a<+> PMID:15809371; Scn5a<tm3(SCN5A*)Rdn>/Scn5a<tm3(SCN5A*)Rdn> PMID:21824921; 3 more
- Sdk1 (sidekick cell adhesion molecule 1): Sdk1<em1(IMPC)Kmpc>/Sdk1<em1(IMPC)Kmpc>
- Shmt2 (serine hydroxymethyltransferase 2 (mitochondrial)): Shmt2<em1(IMPC)Bay>/Shmt2<+>
- Snca (synuclein, alpha): Snca<em1(IMPC)H>/Snca<em1(IMPC)H>
- Srsf5 (serine and arginine-rich splicing factor 5): Srsf5<em1Nju>/Srsf5<em1Nju> PMID:34622152
- Syne1 (spectrin repeat containing, nuclear envelope 1): Syne1<tm1.1Mcn>/Syne1<tm1.1Mcn> PMID:19008300
- Synpo2 (synaptopodin 2): Synpo2<tm1b(EUCOMM)Wtsi>/Synpo2<+>
- Tbx5 (T-box 5): Tbx5<tm1.1Jse>/Tbx5<+> PMID:11572777
- Tmco5a (transmembrane and coiled-coil domains 5A): Tmco5<tm1b(KOMP)Wtsi>/Tmco5<tm1b(KOMP)Wtsi>
- Trdmt1 (tRNA aspartic acid methyltransferase 1): Trdmt1<tm1b(EUCOMM)Hmgu>/Trdmt1<+>
- Usp53 (ubiquitin specific peptidase 53): Usp53<em1(IMPC)Tcp>/Usp53<em1(IMPC)Tcp>
- Vegfb (vascular endothelial growth factor B): Vegfb<tm1Ueks>/Vegfb<tm1Ueks> PMID:11457758
- Xirp2 (xin actin-binding repeat containing 2): Xirp2<tm1Jl>/Xirp2<tm1Jl> PMID:29306897

Phenotype: prolonged PR interval
increase in the length of time between the beginning of atrial depolarization and the beginning of ventricular depolarization, measured by the interval from the beginning of the P wave to the beginning of the QRS complex
Identifier: MP:0003896
Synonyms: prolonged PR-interval
Parent terms: is a abnormal PR interval
